Organism: Danio rerio
Source: ZFIN single-gene phenotypes, by affected structure or process
Aspect: biological process

Genes whose perturbation gives this phenotype (1):
- smyhc1 (slow myosin heavy chain 1): (arrested) WT + MO1-smyhc1 ZDB-PUB-120301-6

Further genes annotated to more specific terms (2):
naca, smyd1b

Phenotype: myosin filament assembly
The aggregation, arrangement and bonding together of a filament composed of myosin molecules.
Identifier: GO:0031034
Parent terms: is a myosin filament organization; is a protein-containing complex assembly
Child terms with annotated genes: striated muscle myosin thick filament assembly (2)
